GO term: reproductive structure development
Species: Sus scrofa
Database: Gene Ontology annotations
Description: The reproductive developmental process whose specific outcome is the progression of somatic structures that will be used in the process of creating new individuals from one or more parents, from their formation to the mature structures.
Identifier: GO:0048608
Parent terms: is a developmental process involved in reproduction; is a anatomical structure development; part of reproductive system development
Child terms with annotated genes: gonad development (80); prostate gland development (4); genitalia development (15); uterus development (6); oviduct development (2); cervix development (1); seminiferous tubule development (1)
Aspect: biological process
Evidence codes: ISS sequence or structural similarity

Genes annotated directly (1):
- TCF21 (transcription factor 21): involved in, ISS

Further genes annotated to more specific terms (94):
- A0A4X1THN6
- SLIT2 (slit guidance ligand 2)
- STAT5A (signal transducer and activator of transcription 5A)
- FGF9 (fibroblast growth factor 9)
- ADAM18 (ADAM metallopeptidase domain 18)
- NR5A1 (nuclear receptor subfamily 5 group A member 1)
- NIPBL (NIPBL cohesin loading factor)
- NEUROG1 (neurogenin 1)
- LOC110256875
- LHX1 (LIM homeobox 1)
- PTPN11 (protein tyrosine phosphatase non-receptor type 11)
- GATA6 (GATA binding protein 6)
- PSAPL1 (prosaposin like 1)
- LHCGR (luteinizing hormone/choriogonadotropin receptor)
- GATA3 (GATA binding protein 3)
- LRP2 (LDL receptor related protein 2)
- STAT5B (signal transducer and activator of transcription 5B)
- SRD5A1 (steroid 5 alpha-reductase 1)
- HYAL3 (hyaluronidase 3)
- GATA4 (GATA binding protein 4)
- WNT2B (Wnt family member 2B)
- SIX4 (SIX homeobox 4)
- BMPR1B (bone morphogenetic protein receptor type 1B)
- GATA1 (GATA binding protein 1)
- NRIP1 (nuclear receptor interacting protein 1)
- PKD1 (polycystin 1, transient receptor potential channel interacting)
- A0A287AJR1
- TIFAB (TIFA inhibitor)
- LOC403333 (cytochrome P450 family 19 subfamily A member 1)
- LOC110258345 (disintegrin and metalloproteinase domain-containing protein 20-like)
- RBP4 (retinol binding protein 4)
- A0A287BNZ6
- LOC100049687
- WNT7A (Wnt family member 7A)
- ADAM3A
- FOXF2 (forkhead box F2)
- ADAM30 (ADAM metallopeptidase domain 30)
- F1RJL7
- ADAM21 (ADAM metallopeptidase domain 21)
- HMGB2 (high mobility group box 2)
- ACE (angiotensin I converting enzyme)
- INHBA (inhibin subunit beta A)
- A0A5G2QTR7
- DNAAF11 (dynein axonemal assembly factor 11)
- C1H18orf63 (chromosome 1 C18orf63 homolog)
- FSHR (follicle stimulating hormone receptor)
- REN (renin)
- ING2 (inhibitor of growth family member 2)
- KITLG (KIT ligand)
- ADAM29 (ADAM metallopeptidase domain 29)
- TNFAIP6 (TNF alpha induced protein 6)
- NR2F2 (nuclear receptor subfamily 2 group F member 2)
- F1S4A3
- I3L6Z4
- MAMLD1 (mastermind like domain containing 1)
- WNT5A (Wnt family member 5A)
- NANOG (Nanog homeobox)
- NKX3-1 (NK3 homeobox 1)
- ADAM20 (ADAM metallopeptidase domain 20)
- GJA1 (gap junction protein alpha 1)
- DMRT1 (doublesex and mab-3 related transcription factor 1)
- WT1 (WT1 transcription factor)
- CYP19A1 (cytochrome P450 family 19 subfamily A member 1)
- A0A8W4FPD2
- LHB (luteinizing hormone subunit beta)
- HNF1B (HNF1 homeobox B)
- NPR2 (natriuretic peptide receptor 2)
- FOXL2 (forkhead box L2)
- NPPC (natriuretic peptide C)
- CYP19A2 (cytochrome P450 19A2)
- PSAP (prosaposin)
- A0A5G2RK49
- KIT (KIT proto-oncogene, receptor tyrosine kinase)
- CCDC182 (coiled-coil domain containing 182)
- ZNF830 (zinc finger protein 830)
- AR (androgen receptor)
- EIF2B5 (eukaryotic translation initiation factor 2B subunit epsilon)
- IRX5 (iroquois homeobox 5)
- RARA (retinoic acid receptor alpha)
- QSOX2 (quiescin sulfhydryl oxidase 2)
- FSHB (follicle stimulating hormone subunit beta)
- ADAM32 (ADAM metallopeptidase domain 32)
- SLIT3 (slit guidance ligand 3)
- EIF2B2 (eukaryotic translation initiation factor 2B subunit beta)
- STRA6 (signaling receptor and transporter of retinol STRA6)
- AMH (anti-Mullerian hormone)
- A0A287AE08
- SRD5A2 (steroid 5 alpha-reductase 2)
- SOD1 (superoxide dismutase 1)
- NUP107 (nucleoporin 107)
- SOX9 (SRY-box transcription factor 9)
- CHD7 (chromodomain helicase DNA binding protein 7)
- NR0B1 (nuclear receptor subfamily 0 group B member 1)
- TFAP2C (transcription factor AP-2 gamma)
